Chromosome 8, Trisomy
Rattus norvegicus, Rat Genome Database disease ontology annotations

Identifier: DOID:9003273
Synonyms: Chromosome 8 duplication; Trisomy 8
Parent terms: is a Trisomy
Evidence codes: ISO sequence orthology

Genes annotated directly (2):
- Nqo1 (NAD(P)H quinone dehydrogenase 1): ISO PMID:23643325
- Zrsr2 (zinc finger (CCCH type), RNA binding motif and serine/arginine rich 2): ISO PMID:28220884
